PMC6538374-elife-45672-supp3.xlsx-DEGs-Genes Expressed More Highly In SMARCB1 KD Cells AR
Homo sapiens, Enrichr library Rummagene transcription factors

Study: PMC6538374
Set type: gene sets mined from supplementary tables of open-access papers
Resource: https://rummagene.com/

Genes (29):
CFAP95, CFC1, CFC1B, CRH, DKK2, DLX2, EPAS1, FGF4, FOXE1, HAND1, HMX1, HOXB1, MT1X, MT2A, NANOG, NANOGP1, NANOGP8, NKX1-2, NRK, OLIG3, PDZD4, PLAAT5, POU3F4, SCNN1B, SERPINB9,
SOWAHA, SYT4, TBX15, VIT
